Gene set: Aberrant subclavian artery
Species: Homo sapiens
Database: Enrichr library Rare Diseases AutoRIF Gene Lists
Set type: genes associated with a disease
Resource: https://amp.pharm.mssm.edu/geneshot/

Genes (35):
- AGO1 (argonaute RISC component 1)
- AGO3 (argonaute RISC catalytic component 3)
- APP (amyloid beta precursor protein)
- ARC (activity regulated cytoskeleton associated protein)
- ARSA (arylsulfatase A)
- BAD (BCL2 associated agonist of cell death)
- BCR (BCR activator of RhoGEF and GTPase)
- C5 (complement C5)
- C7 (complement C7)
- CFD (complement factor D)
- CHD7 (chromodomain helicase DNA binding protein 7)
- COIL (coilin)
- CRKL (CRK like proto-oncogene, adaptor protein)
- GAN (gigaxonin)
- GRIK3 (glutamate ionotropic receptor kainate type subunit 3)
- HOXA1 (homeobox A1)
- INHA (inhibin subunit alpha)
- MAL (mal, T cell differentiation protein (MAL blood group))
- MARS1 (methionyl-tRNA synthetase 1)
- MCC (MCC regulator of Wnt signaling pathway)
- NMS (neuromedin S)
- NODAL (nodal growth differentiation factor)
- POLE (DNA polymerase epsilon, catalytic subunit)
- RAN (RAN, member RAS oncogene family)
- REN (renin)
- SCT (secretin)
- SLC2A1 (solute carrier family 2 member 1)
- SNIP1 (Smad nuclear interacting protein 1)
- SPARC (secreted protein acidic and cysteine rich)
- SPOCK1 (SPARC (osteonectin), cwcv and kazal like domains proteoglycan 1)
- SRI (sorcin)
- STAR (steroidogenic acute regulatory protein)
- TBX1 (T-box transcription factor 1)
- TEF (TEF transcription factor, PAR bZIP family member)
- TF (transferrin)
